Gene list: MP_DECREASED_LIVER_ENZYME_COENZYME_ACTIVITY
Species: Mus musculus
Database: MSigDB 2026.2.Mm, Mammalian Phenotype Ontology
Description: reduced ability of any enzyme or their cofactors, to act as catalysts to induce chemical changes in other substances in the liver
Exact source: MP:0014968

Members (42):
Foxo6, Acadvl, Cln3, Lpin3, Pnpla2, Akr1a1, Acot13, Atp8a2, Otc, Tpi1, Gba2, Hint2, Upp1, Asl, Hsd11b1, Aldh2, Lpin1, Gfm1, Dhcr7, Bckdhb, Pank1, Gpd1, Rgn, Kmo, Arsk,
Pisd, Ccs, Galc, Tm4sf5, Asah1, Thra, Nat1, Cyp2a12, Klf15, H6pd, Uros, Cyp4f14, Gba1, Dsel, Cd38, Ass1, Tymp
